microRNA set: Amino Acid metabolism
Species: Homo sapiens
Database: miEAA, miRPathDB WikiPathways mature

microRNAs (7):
hsa-let-7a-5p, hsa-miR-1286, hsa-miR-193b-3p, hsa-miR-324-3p, hsa-miR-433-5p, hsa-miR-4727-3p, hsa-miR-6740-5p
